CASP8AP2
Homo sapiens, miEAA, TransmiR Transcription factors precursor

microRNAs (2):
- hsa-mir-4485
- hsa-mir-12136
